Gene list: rad21
Organism: Homo sapiens
Source: Harmonizome dataset GeneRIF Biological Term Annotations
Set type: biological term
Association: gene-biological term associations from literature-supported statements describing functions of genes
Measurement: association by literature curation
RAD21 homolog (S. pombe). The protein encoded by this gene is highly similar to the gene product of Schizosaccharomyces pombe rad21, a gene involved in the repair of DNA double-strand breaks, as well as in chromatid cohesion during mitosis. This protein is a nuclear phospho-protein, which becomes hyperphosphorylated in cell cycle M phase. The highly regulated association of this protein with mitotic chromatin specifically at the centromere region suggests its role in sister chromatid cohesion in mitotic cells. [provided by RefSeq, Jul 2008] (NCBI Entrez Gene Database, 5885)

Genes (10):
CAPN1, CHRAC1, CTCF, EIF3H, KRAS, RAD21, SMC3, STAG1, STAG2, TANC2
